GO term: cellular response to iron ion starvation
Species: Escherichia coli K-12
Database: Gene Ontology annotations
Description: Any process that results in a change in state or activity of a cell (in terms of movement, secretion, enzyme production, gene expression, etc.) as a result of deprivation of iron ions.
Identifier: GO:0010106
Parent terms: is a cellular response to starvation; part of intracellular iron ion homeostasis
Aspect: biological process
Evidence codes: IBA biological aspect of ancestor; IMP mutant phenotype

Genes annotated directly (2):
- nfeF (NADPH-dependent Fe(3(+))-chelate reductase): involved in, IBA
- nfuA (iron-sulfur cluster carrier protein NfuA): acts upstream of or within, IMP PMID:18339628
